Organism: Homo sapiens
Source: Enrichr library Virus-Host PPI P-HIPSTer 2020
Set type: human proteins that interact, or are predicted to interact, with a virus or viral protein
Resource: http://phipster.org/

Genes (52):
ABCC10 CSNK2A1 ABCA3 TARS1 GRB2 ABCA6 OPA1 ABCA12 EZR ABCC8 FN1 TRIB3 NPM1 UBC TK1 ABCG5 ABCC12 ABCC1 TAP1 ABCA8 ELAVL1 CFTR ABCA1 ABCA9 SUMO1
ABCB11 ABCA7 ATM ESR1 ABCC3 ABCC9 VCP SRC VARS1 RAD23B STAT3 ABCG8 SQSTM1 ABCC11 TAP2 TERF2 SUMO2 UBD BRCA1 ABCE1 CBL ABCC6 ATP5F1B ABCA10 ABCA5
STAT1 MSN

Set: Human adenovirus D8 pIVa2 protein (gene: pIVa2)
